Organism: Drosophila melanogaster
Source: Alliance of Genome Resources curated wild-type expression

Genes expressed here (12):
- Wnt5 (Wnt oncogene analog 5): (embryonic stage 11, transcript expression) PMID:1358729; (embryonic stage 10, immunohistochemistry) PMID:7883074; 4 more
- Ser (Serrate): (embryonic stage, immunohistochemistry) PMID:1840519; (embryonic stage, RNA in situ) PMID:1840519
- Antp (Antennapedia): (embryonic stage, immunohistochemistry) PMID:3093083
- Scr (Sex combs reduced): (embryonic stage 15, immunohistochemistry) PMID:3117618; (embryonic stage 10, RNA in situ) PMID:22393361; 15 more
- pnt (pointed): (embryonic stage, RNA in situ) PMID:8223245
- psq (pipsqueak): (late embryonic stage, RNA in situ) PMID:8557044
- hh (hedgehog): (embryonic stage, transcript expression) PMID:1394430; (embryonic stage, RNA in situ) PMID:1280560
- vn (vein): (embryonic stage, RNA in situ) PMID:8824589
- Dll (Distal-less): (embryonic stage, in situ reporter) PMID:1358457
- Wnt2 (Wnt oncogene analog 2): (embryonic stage 10, northern) PMID:1425336
- unpg (unplugged): (embryonic stage 9, immunohistochemistry) PMID:8582298; (embryonic stage 9, RNA in situ) PMID:8582298
- apt (apontic): (embryonic stage 9, northern) PMID:9310327; (embryonic stage 10, northern) PMID:9310327

Further genes annotated to more specific terms (132):
trh tgo Galphaf Gr2a Gr39b Galphai Gyc89Db Obp57c l(2)gl Obp49a Gr57a Tusp nub Gr59b Ir11a CG17760 Gr98b alka Gr36a Gr92a Gr61a Ir94b amos Gr98c pdm2
Ama ss Gr28a bab1 Gr64b Galphas Gr36b Ir56a ppk11 Eip93F rn Ir60c Oct-TyrR Lk disco-r Gr93b Gr59d nocte Ir76b nan pb dpr1 fuss pros Dfd
en ds Gr47a Gr93a Ir47a Gr32a Gr8a Ir7a da trpl rst Gr22d aop Galphaq Ir56b Gr89a ato Gyc89Da heca Ir60d Obp56e Gr64e Gr64c Gr59a Gr22b
Obp19b ovo Ir56d dysf Gr93d EcR ppk28 Ir62a Itpr Sap47 Gr36c ppk29 ct Mvl Desi Gr22f Mip Ir7c prd Optix Eaat2 Ten-m mtt Gr58b nompC
Desat1 NaCP60E Gr98d Gr28b al lilli Obp83cd Gr5a Gr64f Gr22c NetB Gr39a disco Obp56g Galphao anox sens Gr59c ChAT Gr33a TrpA1 mthl10 Ir94e ATP7 Gr22e
Ir25a Gr43a ppk23 tld Cyp4d21 Gr66a Obp19d

Structure: labial segment
Most posterior of the gnathal segments. In the adult it bears a pair of fused appendages, the labia, and its ectodermal invaginations give rise to the salivary glands.
Identifier: FBbt:00000014
Parent terms: is a gnathal segment
Child terms with annotated genes: embryonic labial segment (24); larval labial segment (26); hypostomal sclerite (1); labial sensillum (73); adult labial segment (94)
